Organism: Mus musculus
Source: miEAA, NPInter mature

microRNAs (2):
mmu-miR-6394 mmu-miR-544-5p

microRNA set: Gm14341
